PMC4454399-cas0105-1384-sd1.pdf-58-ROCK2 ROCK2
Homo sapiens, Enrichr library Rummagene kinases

Study: PMC4454399
Set type: gene sets mined from supplementary tables of open-access papers
Resource: https://rummagene.com/

Genes (36):
RP2, RPL10A, RPL11, RPL12, RPL13, RPL13A, RPL14, RPL15, RPL17, RPL18, RPL18A, RPL19, RPL21, RPL22, RPL22L1, RPL23, RPL23A, RPL24, RPL27, RPL27A, RPL28, RPL29, RPL3, RPL30, RPL31,
RPL32, RPL34, RPL35A, RPL36A, RPL37A, RPL37AP8, RPL4, RPL5, RPL6, RPL7, RPL7A
